# positive regulation of chemotaxis (GO:0050921)

Organism: Homo sapiens
Source: miEAA, GO Annotations indirect mature

microRNAs (378):
hsa-miR-483-3p hsa-miR-4441 hsa-miR-4721 hsa-miR-5192 hsa-miR-3116 hsa-miR-6790-3p hsa-miR-3135b hsa-miR-3189-3p hsa-miR-3666 hsa-miR-5681a hsa-let-7d-5p hsa-miR-7977 hsa-miR-663a hsa-miR-212-5p hsa-miR-4423-5p hsa-miR-297 hsa-miR-516b-3p hsa-miR-34a-5p hsa-miR-650 hsa-miR-9-5p hsa-miR-3941 hsa-miR-122-5p hsa-miR-567 hsa-miR-4739 hsa-miR-6088
hsa-miR-125a-3p hsa-miR-5581-5p hsa-miR-6832-5p hsa-miR-6766-5p hsa-miR-1-3p hsa-miR-143-3p hsa-miR-302d-3p hsa-miR-17-3p hsa-miR-3689a-3p hsa-let-7b-5p hsa-miR-744-3p hsa-let-7a-5p hsa-miR-4713-3p hsa-miR-675-3p hsa-miR-6821-3p hsa-miR-495-3p hsa-miR-373-3p hsa-miR-487b-3p hsa-miR-7847-3p hsa-miR-6744-3p hsa-miR-767-5p hsa-miR-6752-5p hsa-miR-608 hsa-miR-4252 hsa-miR-648
hsa-miR-4640-5p hsa-miR-4495 hsa-miR-1252-3p hsa-miR-208b-5p hsa-miR-548x-3p hsa-miR-4295 hsa-miR-6857-5p hsa-miR-302a-3p hsa-miR-519d-3p hsa-miR-5787 hsa-miR-2467-3p hsa-miR-4451 hsa-miR-766-5p hsa-miR-367-5p hsa-miR-4533 hsa-miR-939-3p hsa-miR-302e hsa-miR-548c-3p hsa-miR-548aq-3p hsa-miR-6506-5p hsa-miR-5586-5p hsa-miR-29b-1-5p hsa-miR-6842-5p hsa-miR-7-2-3p hsa-miR-508-5p
hsa-miR-6808-5p hsa-miR-6754-5p hsa-miR-6733-5p hsa-miR-3178 hsa-miR-618 hsa-miR-19a-3p hsa-miR-4787-5p hsa-miR-4537 hsa-miR-3153 hsa-miR-590-5p hsa-miR-372-3p hsa-miR-186-5p hsa-miR-512-3p hsa-miR-128-1-5p hsa-miR-6747-3p hsa-miR-27b-3p hsa-miR-5089-5p hsa-miR-520d-3p hsa-miR-6836-5p hsa-miR-6849-3p hsa-miR-509-3-5p hsa-miR-6813-3p hsa-miR-769-3p hsa-miR-379-3p hsa-miR-455-3p
hsa-miR-548ah-3p hsa-miR-4731-5p hsa-miR-520h hsa-miR-3609 hsa-miR-887-5p hsa-let-7f-5p hsa-miR-4257 hsa-miR-6715b-5p hsa-miR-548am-3p hsa-miR-4430 hsa-miR-146b-3p hsa-miR-1224-3p hsa-miR-92a-3p hsa-miR-6511a-5p hsa-miR-4672 hsa-miR-30c-2-3p hsa-miR-516a-3p hsa-miR-324-3p hsa-miR-4756-5p hsa-miR-106a-5p hsa-miR-6746-5p hsa-miR-7162-5p hsa-miR-6884-5p hsa-miR-363-5p hsa-miR-6794-5p
hsa-miR-3136-3p hsa-miR-3145-5p hsa-miR-3130-3p hsa-miR-6516-5p hsa-miR-6895-5p hsa-miR-29c-3p hsa-miR-6499-3p hsa-miR-3529-3p hsa-miR-1910-3p hsa-miR-185-5p hsa-miR-4650-3p hsa-miR-4747-5p hsa-miR-6132 hsa-miR-633 hsa-miR-1304-3p hsa-miR-675-5p hsa-miR-6499-5p hsa-miR-377-5p hsa-miR-17-5p hsa-miR-5588-3p hsa-miR-4458 hsa-miR-4673 hsa-miR-411-3p hsa-miR-4284 hsa-miR-3179
hsa-miR-211-5p hsa-miR-665 hsa-miR-6856-5p hsa-miR-4418 hsa-miR-7-1-3p hsa-miR-6859-5p hsa-miR-5011-5p hsa-miR-6512-3p hsa-miR-548q hsa-miR-1321 hsa-miR-1827 hsa-miR-93-5p hsa-miR-4436a hsa-miR-1277-5p hsa-miR-3689c hsa-miR-5699-5p hsa-miR-302b-3p hsa-miR-6771-5p hsa-miR-526b-3p hsa-miR-5680 hsa-miR-1266-3p hsa-miR-20b-5p hsa-miR-4469 hsa-miR-548aj-3p hsa-miR-148b-3p
hsa-miR-26b-5p hsa-miR-450b-3p hsa-miR-3916 hsa-miR-3149 hsa-miR-19b-3p hsa-miR-329-3p hsa-miR-202-3p hsa-miR-190a-3p hsa-miR-488-3p hsa-miR-520b-3p hsa-miR-3065-5p hsa-miR-4716-3p hsa-miR-3929 hsa-miR-3689d hsa-miR-130a-3p hsa-miR-4655-5p hsa-miR-574-3p hsa-miR-5003-5p hsa-miR-7155-3p hsa-miR-6086 hsa-miR-422a hsa-miR-3125 hsa-miR-4763-5p hsa-miR-8485 hsa-miR-29b-3p
hsa-miR-5688 hsa-miR-146a-5p hsa-miR-5000-3p hsa-miR-223-5p hsa-miR-320c hsa-miR-4726-5p hsa-miR-6777-5p hsa-miR-6775-3p hsa-miR-520c-3p hsa-miR-4768-5p hsa-miR-30a-3p hsa-miR-380-3p hsa-miR-548ae-3p hsa-miR-6831-5p hsa-miR-6788-5p hsa-miR-593-5p hsa-miR-8085 hsa-miR-6825-5p hsa-miR-6873-3p hsa-miR-638 hsa-miR-4269 hsa-miR-6756-5p hsa-miR-5684 hsa-miR-198 hsa-let-7g-5p
hsa-miR-6889-5p hsa-miR-6733-3p hsa-miR-603 hsa-miR-182-5p hsa-miR-15b-5p hsa-miR-5088-5p hsa-miR-4270 hsa-miR-150-5p hsa-miR-3927-3p hsa-miR-3140-3p hsa-let-7i-5p hsa-miR-940 hsa-miR-619-5p hsa-miR-6851-5p hsa-miR-30b-5p hsa-miR-5580-5p hsa-miR-2115-5p hsa-miR-301a-3p hsa-miR-208a-5p hsa-miR-24-3p hsa-miR-1205 hsa-miR-6745 hsa-miR-214-5p hsa-miR-3163 hsa-miR-6878-3p
hsa-miR-519a-3p hsa-miR-132-3p hsa-miR-4757-5p hsa-miR-34c-5p hsa-miR-520g-3p hsa-miR-128-2-5p hsa-miR-2861 hsa-miR-6811-3p hsa-miR-4655-3p hsa-miR-5589-5p hsa-miR-3122 hsa-miR-520e-3p hsa-miR-4450 hsa-miR-6780a-5p hsa-miR-4651 hsa-miR-1825 hsa-miR-6817-5p hsa-miR-4722-5p hsa-miR-324-5p hsa-miR-657 hsa-miR-548j-3p hsa-miR-186-3p hsa-miR-5007-5p hsa-miR-6732-5p hsa-miR-3689b-3p
hsa-miR-519b-3p hsa-miR-20a-5p hsa-miR-6847-3p hsa-miR-5690 hsa-miR-3173-5p hsa-miR-6778-3p hsa-miR-5006-5p hsa-miR-509-5p hsa-miR-375-3p hsa-miR-6833-3p hsa-miR-4645-5p hsa-miR-301b-3p hsa-miR-4302 hsa-miR-30b-3p hsa-miR-302c-3p hsa-miR-3652 hsa-miR-4500 hsa-miR-7106-3p hsa-miR-4528 hsa-miR-6779-5p hsa-miR-513b-5p hsa-miR-491-5p hsa-miR-6722-3p hsa-miR-149-5p hsa-miR-625-5p
hsa-miR-6781-5p hsa-miR-16-5p hsa-miR-335-5p hsa-miR-106b-5p hsa-miR-4297 hsa-miR-6079 hsa-miR-29a-3p hsa-let-7c-5p hsa-miR-125b-2-3p hsa-miR-6501-5p hsa-miR-4769-3p hsa-miR-6731-5p hsa-miR-4457 hsa-miR-5186 hsa-miR-511-3p hsa-miR-144-3p hsa-miR-4276 hsa-miR-6720-5p hsa-miR-454-3p hsa-miR-3665 hsa-miR-22-3p hsa-miR-3065-3p hsa-miR-4770 hsa-let-7e-5p hsa-miR-5196-5p
hsa-miR-6814-5p hsa-miR-3202 hsa-miR-30c-1-3p hsa-miR-1273h-5p hsa-miR-1909-3p hsa-miR-8084 hsa-miR-155-5p hsa-miR-4727-5p hsa-miR-7110-5p hsa-miR-6894-3p hsa-miR-6803-3p hsa-miR-4466 hsa-miR-4478 hsa-miR-485-5p hsa-miR-25-3p hsa-miR-640 hsa-miR-205-3p hsa-miR-184 hsa-miR-1291 hsa-miR-4637 hsa-miR-504-3p hsa-miR-224-5p hsa-miR-3121-3p hsa-miR-744-5p hsa-miR-6799-3p
hsa-miR-211-3p hsa-miR-6893-5p hsa-miR-98-5p hsa-miR-520a-3p hsa-miR-874-5p hsa-miR-30a-5p hsa-miR-3120-3p hsa-miR-466 hsa-miR-6880-5p hsa-miR-6075 hsa-miR-410-3p hsa-miR-630 hsa-miR-4505 hsa-miR-362-3p hsa-miR-6739-5p hsa-miR-342-3p hsa-miR-519c-3p hsa-miR-661 hsa-miR-6514-3p hsa-miR-6878-5p hsa-miR-3612 hsa-miR-4755-3p hsa-miR-942-5p hsa-miR-130b-3p hsa-miR-6730-5p
hsa-miR-92a-2-5p hsa-miR-6758-5p hsa-miR-21-5p
